GO term: polyubiquitinated misfolded protein transport
Species: Mus musculus
Database: Gene Ontology annotations
Description: The directed movement of misfolded polyubiquitinated proteins in a cell, including the movement of proteins between specific compartments or structures within a cell.
Identifier: GO:0070845
Synonyms: polyubiquitylated misfolded protein transport
Parent terms: is a misfolded protein transport; is a polyubiquitinated protein transport
Aspect: biological process
Evidence codes: IEA electronic annotation; ISO sequence orthology

Genes annotated directly (1):
- Hdac6 (histone deacetylase 6): involved in, IEA; ISO
